# regulation of Notch signaling pathway (GO:0008593)

Organism: Homo sapiens
Source: miEAA, GO Annotations indirect mature

microRNAs (422):
hsa-let-7a-5p, hsa-let-7b-5p, hsa-let-7c-5p, hsa-let-7d-5p, hsa-let-7e-5p, hsa-let-7f-5p, hsa-let-7g-5p, hsa-let-7i-5p, hsa-miR-1-3p, hsa-miR-101-3p, hsa-miR-106a-5p, hsa-miR-106b-5p, hsa-miR-1199-5p, hsa-miR-1202, hsa-miR-1207-5p, hsa-miR-122-5p, hsa-miR-1227-3p, hsa-miR-1236-3p, hsa-miR-1237-3p, hsa-miR-124-3p, hsa-miR-1247-3p, hsa-miR-1248, hsa-miR-1253, hsa-miR-1255a, hsa-miR-1255b-5p,
hsa-miR-125a-3p, hsa-miR-125a-5p, hsa-miR-126-5p, hsa-miR-1263, hsa-miR-1266-5p, hsa-miR-1273h-5p, hsa-miR-128-3p, hsa-miR-1285-3p, hsa-miR-129-5p, hsa-miR-1293, hsa-miR-1295b-5p, hsa-miR-1306-5p, hsa-miR-132-3p, hsa-miR-1321, hsa-miR-1324, hsa-miR-1343-5p, hsa-miR-143-5p, hsa-miR-146a-5p, hsa-miR-148a-3p, hsa-miR-149-3p, hsa-miR-150-3p, hsa-miR-150-5p, hsa-miR-1538, hsa-miR-16-5p, hsa-miR-17-5p,
hsa-miR-181a-5p, hsa-miR-1827, hsa-miR-183-5p, hsa-miR-185-5p, hsa-miR-186-3p, hsa-miR-186-5p, hsa-miR-188-5p, hsa-miR-1909-3p, hsa-miR-1910-3p, hsa-miR-1912-3p, hsa-miR-1915-3p, hsa-miR-196a-3p, hsa-miR-196a-5p, hsa-miR-1976, hsa-miR-19b-3p, hsa-miR-204-5p, hsa-miR-20a-5p, hsa-miR-20b-5p, hsa-miR-211-5p, hsa-miR-2114-3p, hsa-miR-2116-3p, hsa-miR-218-5p, hsa-miR-2276-5p, hsa-miR-2277-3p, hsa-miR-24-3p,
hsa-miR-2467-5p, hsa-miR-2682-5p, hsa-miR-26b-5p, hsa-miR-27a-3p, hsa-miR-27b-3p, hsa-miR-28-5p, hsa-miR-298, hsa-miR-302a-3p, hsa-miR-302b-3p, hsa-miR-302c-3p, hsa-miR-302d-3p, hsa-miR-302e, hsa-miR-30b-3p, hsa-miR-30c-1-3p, hsa-miR-30c-2-3p, hsa-miR-3120-3p, hsa-miR-3120-5p, hsa-miR-3121-3p, hsa-miR-3122, hsa-miR-3135a, hsa-miR-3150a-3p, hsa-miR-3155a, hsa-miR-3155b, hsa-miR-3165, hsa-miR-3175,
hsa-miR-3179, hsa-miR-3180-5p, hsa-miR-3187-5p, hsa-miR-3188, hsa-miR-3191-5p, hsa-miR-3194-5p, hsa-miR-3202, hsa-miR-320a-3p, hsa-miR-326, hsa-miR-329-3p, hsa-miR-330-5p, hsa-miR-331-3p, hsa-miR-335-5p, hsa-miR-340-3p, hsa-miR-340-5p, hsa-miR-342-3p, hsa-miR-34b-5p, hsa-miR-3529-5p, hsa-miR-361-5p, hsa-miR-3612, hsa-miR-3614-3p, hsa-miR-362-3p, hsa-miR-3622a-5p, hsa-miR-3622b-5p, hsa-miR-363-5p,
hsa-miR-3646, hsa-miR-365a-3p, hsa-miR-365b-3p, hsa-miR-3663-3p, hsa-miR-3664-3p, hsa-miR-3675-3p, hsa-miR-3682-5p, hsa-miR-3689a-3p, hsa-miR-3689b-3p, hsa-miR-3689c, hsa-miR-371a-5p, hsa-miR-371b-5p, hsa-miR-372-3p, hsa-miR-372-5p, hsa-miR-373-3p, hsa-miR-373-5p, hsa-miR-378j, hsa-miR-379-5p, hsa-miR-383-3p, hsa-miR-3913-5p, hsa-miR-3916, hsa-miR-3925-5p, hsa-miR-3927-3p, hsa-miR-3929, hsa-miR-3937,
hsa-miR-3941, hsa-miR-3944-5p, hsa-miR-3945, hsa-miR-3972, hsa-miR-3975, hsa-miR-421, hsa-miR-4251, hsa-miR-4252, hsa-miR-4253, hsa-miR-4269, hsa-miR-4279, hsa-miR-4284, hsa-miR-4297, hsa-miR-4303, hsa-miR-4306, hsa-miR-4307, hsa-miR-431-5p, hsa-miR-4311, hsa-miR-4323, hsa-miR-4418, hsa-miR-4423-3p, hsa-miR-4432, hsa-miR-4433a-3p, hsa-miR-4436b-5p, hsa-miR-4438,
hsa-miR-4446-3p, hsa-miR-4458, hsa-miR-4477a, hsa-miR-4478, hsa-miR-4483, hsa-miR-4492, hsa-miR-4498, hsa-miR-449c-5p, hsa-miR-4500, hsa-miR-4505, hsa-miR-450a-1-3p, hsa-miR-4518, hsa-miR-451b, hsa-miR-4524a-3p, hsa-miR-4524b-3p, hsa-miR-4644, hsa-miR-4649-3p, hsa-miR-4652-3p, hsa-miR-4659a-3p, hsa-miR-4659b-3p, hsa-miR-4667-5p, hsa-miR-4668-3p, hsa-miR-4668-5p, hsa-miR-4670-3p, hsa-miR-4678,
hsa-miR-4688, hsa-miR-4690-3p, hsa-miR-4693-3p, hsa-miR-4696, hsa-miR-4698, hsa-miR-4700-5p, hsa-miR-4709-5p, hsa-miR-4711-3p, hsa-miR-4713-5p, hsa-miR-4714-3p, hsa-miR-4722-5p, hsa-miR-4724-3p, hsa-miR-4726-3p, hsa-miR-4728-5p, hsa-miR-4731-5p, hsa-miR-4739, hsa-miR-4743-3p, hsa-miR-4745-3p, hsa-miR-4747-3p, hsa-miR-4747-5p, hsa-miR-4753-3p, hsa-miR-4753-5p, hsa-miR-4755-5p, hsa-miR-4756-5p, hsa-miR-4763-3p,
hsa-miR-4768-3p, hsa-miR-4774-3p, hsa-miR-4780, hsa-miR-4782-5p, hsa-miR-4793-3p, hsa-miR-484, hsa-miR-485-5p, hsa-miR-486-3p, hsa-miR-490-3p, hsa-miR-498-5p, hsa-miR-5001-5p, hsa-miR-5006-3p, hsa-miR-5008-5p, hsa-miR-5009-3p, hsa-miR-500a-5p, hsa-miR-502-5p, hsa-miR-508-5p, hsa-miR-5089-5p, hsa-miR-509-3-5p, hsa-miR-509-5p, hsa-miR-512-3p, hsa-miR-513a-5p, hsa-miR-5189-3p, hsa-miR-5189-5p, hsa-miR-518c-5p,
hsa-miR-5196-5p, hsa-miR-5197-3p, hsa-miR-519d-3p, hsa-miR-520a-3p, hsa-miR-520b-3p, hsa-miR-520c-3p, hsa-miR-520d-3p, hsa-miR-520e-3p, hsa-miR-520f-5p, hsa-miR-520g-3p, hsa-miR-520h, hsa-miR-526b-3p, hsa-miR-532-3p, hsa-miR-542-3p, hsa-miR-545-3p, hsa-miR-548a-3p, hsa-miR-548ac, hsa-miR-548ae-3p, hsa-miR-548ah-3p, hsa-miR-548aj-3p, hsa-miR-548aj-5p, hsa-miR-548am-3p, hsa-miR-548aq-3p, hsa-miR-548ar-3p, hsa-miR-548av-3p,
hsa-miR-548az-3p, hsa-miR-548az-5p, hsa-miR-548b-3p, hsa-miR-548bb-3p, hsa-miR-548d-3p, hsa-miR-548e-3p, hsa-miR-548f-3p, hsa-miR-548f-5p, hsa-miR-548g-5p, hsa-miR-548h-3p, hsa-miR-548j-3p, hsa-miR-548m, hsa-miR-548n, hsa-miR-548p, hsa-miR-548t-5p, hsa-miR-548x-3p, hsa-miR-548x-5p, hsa-miR-548z, hsa-miR-552-3p, hsa-miR-5581-5p, hsa-miR-5582-3p, hsa-miR-5589-5p, hsa-miR-564, hsa-miR-5680, hsa-miR-5681a,
hsa-miR-5681b, hsa-miR-5685, hsa-miR-5692a, hsa-miR-5699-5p, hsa-miR-570-3p, hsa-miR-5706, hsa-miR-5787, hsa-miR-582-5p, hsa-miR-593-3p, hsa-miR-603, hsa-miR-6083, hsa-miR-612, hsa-miR-6132, hsa-miR-6134, hsa-miR-616-5p, hsa-miR-619-5p, hsa-miR-623, hsa-miR-642a-5p, hsa-miR-650, hsa-miR-6501-3p, hsa-miR-6504-3p, hsa-miR-6506-5p, hsa-miR-6509-3p, hsa-miR-6511a-5p, hsa-miR-6511b-5p,
hsa-miR-6512-3p, hsa-miR-6513-5p, hsa-miR-6515-3p, hsa-miR-652-3p, hsa-miR-665, hsa-miR-6715b-5p, hsa-miR-6720-5p, hsa-miR-6721-5p, hsa-miR-6722-3p, hsa-miR-6734-3p, hsa-miR-6743-5p, hsa-miR-6744-5p, hsa-miR-6745, hsa-miR-6748-5p, hsa-miR-6751-3p, hsa-miR-6756-5p, hsa-miR-6763-5p, hsa-miR-6764-3p, hsa-miR-6764-5p, hsa-miR-6766-5p, hsa-miR-6768-3p, hsa-miR-6769a-5p, hsa-miR-6769b-5p, hsa-miR-6770-5p, hsa-miR-6772-3p,
hsa-miR-6777-3p, hsa-miR-6779-5p, hsa-miR-6780a-3p, hsa-miR-6780a-5p, hsa-miR-6780b-3p, hsa-miR-6783-5p, hsa-miR-6785-5p, hsa-miR-6788-5p, hsa-miR-6797-5p, hsa-miR-6799-5p, hsa-miR-6800-3p, hsa-miR-6807-5p, hsa-miR-6808-5p, hsa-miR-6809-3p, hsa-miR-6811-5p, hsa-miR-6818-3p, hsa-miR-6820-5p, hsa-miR-6823-3p, hsa-miR-6824-3p, hsa-miR-6824-5p, hsa-miR-6825-5p, hsa-miR-6827-3p, hsa-miR-6830-3p, hsa-miR-6831-5p, hsa-miR-6836-5p,
hsa-miR-6839-5p, hsa-miR-6840-3p, hsa-miR-6844, hsa-miR-6849-3p, hsa-miR-6856-3p, hsa-miR-6860, hsa-miR-6862-5p, hsa-miR-6866-3p, hsa-miR-6868-3p, hsa-miR-6870-3p, hsa-miR-6875-3p, hsa-miR-6879-5p, hsa-miR-6881-3p, hsa-miR-6883-5p, hsa-miR-6884-5p, hsa-miR-6885-3p, hsa-miR-6888-3p, hsa-miR-6892-3p, hsa-miR-6893-5p, hsa-miR-6895-3p, hsa-miR-7106-5p, hsa-miR-7110-3p, hsa-miR-7111-3p, hsa-miR-7112-5p, hsa-miR-7151-3p,
hsa-miR-7160-5p, hsa-miR-7162-3p, hsa-miR-762, hsa-miR-766-3p, hsa-miR-7703, hsa-miR-7854-3p, hsa-miR-7977, hsa-miR-8074, hsa-miR-8089, hsa-miR-877-5p, hsa-miR-885-3p, hsa-miR-887-5p, hsa-miR-888-5p, hsa-miR-92a-3p, hsa-miR-92b-3p, hsa-miR-93-5p, hsa-miR-939-5p, hsa-miR-940, hsa-miR-942-5p, hsa-miR-9500, hsa-miR-98-5p, hsa-miR-99a-5p
